Organism: Bos taurus
Source: Gene Ontology annotations
Aspect: biological process
Evidence codes: IEA electronic annotation

Genes annotated directly (2):
- CBLN1 (cerebellin 1 precursor): involved in, IEA
- EFNB3 (ephrin B3): involved in, IEA

GO term: trans-synaptic signaling by trans-synaptic complex, modulating synaptic transmission
Cell-cell signaling between presynapse and postsynapse, mediated by transynaptic protein complexes, that modulates the synaptic transmission properties of the synapse.
Identifier: GO:0099557
Parent terms: is a trans-synaptic signaling by trans-synaptic complex; is a trans-synaptic signaling, modulating synaptic transmission
